Organism: Caenorhabditis elegans
Source: Alliance of Genome Resources disease annotations
Evidence codes: IEA electronic annotation

Associated genes (2):
- gsa-1 (Guanine nucleotide-binding protein G(s) subunit alpha): implicated via orthology, IEA based on GNAS (Hsa)
- syx-16 (t-SNARE coiled-coil homology domain-containing protein): implicated via orthology, IEA based on STX16 (Hsa)

Disease: pseudohypoparathyroidism type 1B
A pseudohypoparathyroidism characterized by isolated renal parathyroid hormone (PTH) resistance resulting in hypocalcemia, hyperphosphatemia and elevated PTH levels that has material basis in mutations that alter the methylation pattern of GNAS on 20q13.32. Mutations in GNAS, GNAS-AS1, and STX16 have been shown to alter the methylation pattern of GNAS.
Identifier: DOID:0080222
Synonyms: PHD1b; PHD Ib; PHP1B; PHP IB; pseudohypoparathyroidism type IB
Parent terms: is a pseudohypoparathyroidism
